Gene set: HCLS1
Species: Homo sapiens
Database: Harmonizome dataset Pathway Commons Protein-Protein Interactions
Description: hematopoietic cell-specific Lyn substrate 1.  (NCBI Entrez Gene Database, 3059)
Link: http://www.ncbi.nlm.nih.gov/gene/3059
Set type: interacting protein
Association: protein-protein associations from low-throughput or high-throughput protein-protein interaction data
Measurement: association by data aggregation

Genes (141):
ACTR3, CCT8, BLZF1, TUBA1C, YES1, HSPA7, TJP1, ELOB, CSNK2A1, CSE1L, CFTR, FCER1A, PCMT1, PDCD6, ERP44, TRIP12, SFPQ, MUC2, LMO7, HS1BP3, ATP2A3, FGR, WFS1, PRKDC, FAT1,
NHERF1, HSPA8, LRRFIP2, IL1RAPL1, TMOD3, MUC13, PLD2, TJP3, TRIM29, GAPDH, LMNA, ADCY8, LZTR1, CLINT1, UBC, RYK, CEP170, GNA11, CAPNS1, SF3A3, GNAI2, TERF1, GRN, LIN7C, FCER1G,
SRC, NUCB2, NOTCH1, XPNPEP3, LYN, ACTR2, LGALS4, PLEKHA6, CD59, DNAJB1, SH3BGRL2, WAS, DNAJA1, CASP3, REPS1, ZBTB25, EMD, RCN2, SYK, MS4A2, CD79A, ACTG1, CDH1, EXO1, COPB1,
CLCA1, TIAM1, SH2D4A, SNHG32, BLK, HSPA2, SORL1, VPS4A, SFXN3, SEC61A2, SEC61A1, UGP2, GRB2, HSPA1L, NHERF2, SNX4, ELOC, SVIL, SSBP3, HSPA9, PSAP, HSP90AB1, HCK, TUBB, FLOT2,
VCP, LCK, HSPA5, ATP2A2, WIPF1, EPCAM, ATAD3A, IPO7, ATXN2L, FYN, LIMA1, WSB1, QKI, CLTA, HSPD1, HSPB1, HAX1, CAPRIN1, MS4A5, ACTA1, AP1B1, THEM6, S100A7, EPS8, DNAJA2,
SNX9, APOA2, IGHE, CCT5, CLTCL1, TUBA4A, TPM3, SQOR, KPNB1, FAM120A, MAP4K1, CANX, IKBKG, XPO1, HSPA1B, DAB2
